Set: B Cell Kidney Mouse
Species: Mus musculus
Database: Enrichr library CellMarker 2024
Set type: marker genes of a cell type
Resource: http://bio-bigdata.hrbmu.edu.cn/CellMarker/

Genes (60):
- Blnk (B cell linker)
- Brd8 (bromodomain containing 8)
- Btla (B and T lymphocyte associated)
- Cd19 (CD19 antigen)
- Cd22 (CD22 antigen)
- Cd37 (CD37 antigen)
- Cd79a (CD79A antigen (immunoglobulin-associated alpha))
- Cd79b (CD79B antigen)
- Ckap4 (cytoskeleton-associated protein 4)
- Creld2 (cysteine-rich with EGF-like domains 2)
- Derl3 (Der1-like domain family, member 3)
- Dnajc3 (DnaJ heat shock protein family (Hsp40) member C3)
- Eaf2 (ELL associated factor 2)
- Ebf1 (early B cell factor 1)
- Edem1 (ER degradation enhancer, mannosidase alpha-like 1)
- Edem2 (ER degradation enhancer, mannosidase alpha-like 2)
- Fchsd2 (FCH and double SH3 domains 2)
- Fcmr (Fc fragment of IgM receptor)
- Fcrla (Fc receptor-like A)
- Fkbp11 (FK506 binding protein 11)
- H13 (histocompatibility 13)
- Hsp90b1 (heat shock protein 90, beta (Grp94), member 1)
- Hspa5 (heat shock protein family A (Hsp70) member 5)
- Hvcn1 (hydrogen voltage-gated channel 1)
- Jchain (immunoglobulin joining chain)
- Krtcap2 (keratinocyte associated protein 2)
- Ly6d (lymphocyte antigen 6 family member D)
- Manf (mesencephalic astrocyte-derived neurotrophic factor)
- Mef2c (myocyte enhancer factor 2C)
- Ms4a1 (membrane-spanning 4-domains, subfamily A, member 1)
- Mzb1 (marginal zone B and B1 cell-specific protein 1)
- Pafah1b3 (platelet-activating factor acetylhydrolase, isoform 1b, subunit 3)
- Pax5 (paired box 5)
- Poldip2 (polymerase (DNA-directed), delta interacting protein 2)
- Pou2af1 (POU domain, class 2, associating factor 1)
- Prdx4 (peroxiredoxin 4)
- Ptp4a3 (protein tyrosine phosphatase 4a3)
- Ralgps2 (Ral GEF with PH domain and SH3 binding motif 2)
- Rexo2 (RNA exonuclease 2)
- Scd1 (stearoyl-Coenzyme A desaturase 1)
- Sdf2l1 (stromal cell-derived factor 2-like 1)
- Sec11c (SEC11 homolog C, signal peptidase complex subunit)
- Sec61a1 (SEC61 translocon subunit alpha 1)
- Sec61b (SEC61 translocon subunit beta)
- Serp1 (stress-associated endoplasmic reticulum protein 1)
- Slpi (secretory leukocyte peptidase inhibitor)
- Snx2 (sorting nexin 2)
- Spcs3 (signal peptidase complex subunit 3 homolog (S. cerevisiae))
- Spib (Spi-B transcription factor (Spi-1/PU.1 related))
- Srp9 (signal recognition particle 9)
- Ssr4 (signal sequence receptor, delta)
- Tbx21 (T-box 21)
- Tent5c (terminal nucleotidyltransferase 5C)
- Tnfrsf13b (tumor necrosis factor receptor superfamily, member 13b)
- Tnfrsf13c (tumor necrosis factor receptor superfamily, member 13c)
- Tnfrsf17 (tumor necrosis factor receptor superfamily, member 17)
- Txndc11 (thioredoxin domain containing 11)
- Txndc5 (thioredoxin domain containing 5)
- Vpreb3 (V-set pre-B cell surrogate light chain 3)
- Xbp1 (X-box binding protein 1)
